# SPINAL MUSCULAR ATROPHY

Organism: Homo sapiens
Source: Enrichr library ClinVar 2025
Set type: genes associated with a disease
Resource: https://www.ncbi.nlm.nih.gov/clinvar/

Genes (11):
ARHGEF10, ASCC1, BICD2, DYNC1H1, GARS1, IGHMBP2, REEP1, SCO2, SMN1, SMN2, TRIP4
